diacylglycerol-dependent, calcium-independent serine/threonine kinase activity
Sus scrofa, Gene Ontology annotations

Catalysis of the reaction: ATP + a protein = ADP + a phosphoprotein. This reaction is activated by diacylglycerol but not by calcium.

Identifier: GO:0004699
Synonyms: calcium-independent PKC activity; novel protein kinase C activity
Parent terms: is a diacylglycerol-dependent serine/threonine kinase activity
Aspect: molecular function
Evidence codes: IEA electronic annotation

Genes annotated directly (2):
- PRKCE (protein kinase C epsilon): enables, IEA
- PRKCI (protein kinase C iota): enables, IEA
